Organism: Homo sapiens
Source: Enrichr library Enrichr Users Contributed Lists 2020
Set type: gene lists contributed by users
Resource: https://maayanlab.cloud/Enrichr

Genes (68):
MAP2K6 ST6GALNAC3 HIF1A LPCAT2 MKNK1 NCKAP1L GNS GCA PFKFB2 CAPZA1 ADAM9 HGF TMEM120A QTMAN ETS2 GALNT2 POR CD55 GADD45A FCER1G MLKL CLEC4D PRDM5 AGTPBP1 TDRD9
PDGFC BCL2A1 PPM1M HK3 SNX18 ACSL1 CKAP4 MAPK14 BNIP2 TBC1D8 PRKAR2A CCPG1 ITGAM BMX RPS6KA5 ATP11B NLRP12 LILRA5 GAPDH ALOX5 FBXW2 CYP1B1 TMED8 UPP1 ATP6V1C1
AGFG1 SGTB GNAQ SERPINB1 ZDHHC20 ACSL4 MACF1 PJA2 SAMSN1 RBMS1 PFKFB3 CNIH4 HPGD B3GNT5 OPLAH FGR NLRC4 PPP1R3D

Set: Intersection Among Different Timepoints
